Transcription factor: SPEN (spen family transcriptional repressor)
Species: Homo sapiens
Database: ChEA3 tissue library, all tissues
Content: genes co-expressed with the factor in samples of this tissue

Co-expressed genes (300):
IRS4, KLHL15, AC023283.1, RP3-407E4.3, RP1-96H9.5, SRCAP, KMT2A, SRRM2, UBR4, TRRAP, BCOR, BRD2, MRRFP1, HECTD4, RP6-24A23.6, EP300, MTND6P21, HUWE1, SMC1A, BAZ2A, HCFC1, ANKRD11, MKI67, KMT2C, NSD1,
WNK1, HNRNPU, PRRC2B, SMG1, KMT2D, PRRC2A, PRPF8, PRKDC, ZNF507, SFPQ, TCF20, RANBP6, PCNT, POLE, HNRNPUL1, ILF3, CREBBP, ZSWIM8, KMT2B, KDM5C, ANKRD30BL, URB1, MDC1, DIDO1, POM121,
RP1-161N10.1, ZNF711, EP400, NR2C2, SCAF4, TICRR, RBM15, DDX17, WASH5P, ARID1A, VPS13B, YLPM1, KAT6A, NUP153, RNF169, CNOT1, FAM193B, BOD1L1, SON, TRAPPC10, RBM33, SETD1A, ATXN2L, SEC16A, RBM25,
CNOT3, ZNF592, ACIN1, TASOR2, MCM3AP, MED13L, SP1, CH17-472G23.4, TLE3, MTOR, CDK12, DICER1, HNRNPL, GCN1, DDX11, FOXC1, USP24, POLR2A, SF1, LENG8, HTT, ZFC3H1, CTD-2651B20.4, LARP1, HOXD10,
SUPT6H, VPS13D, CIC, PCM1, NUFIP2, DOT1L, NUMA1, SETD1B, KHSRP, GTF3C1, MYCBP2, POM121C, SFSWAP, NUP210, SNRNP200, PRR12, HERC2, MDN1, POLR2J3, MACF1, SF3B3, HMGN1P3, RAI1, MED13, PCDHB10,
CHERP, NUP205, NSD3, SMG7, RHOT2, MECP2, ZNF609, DYNC1H1, KDM2A, GTF3C4, EDRF1, SKI, NSD2, C19orf67, PHRF1, HSFX2, WDR26, JMJD1C, NCAPD3, ANKRD17, RNF40, PRDM2, DIS3, SCML1, URB2,
TPR, ZKSCAN8, HNRNPA3, FUS, SYMPK, NCR3LG1, PRRC2C, KDM4B, RPTOR, NKTR, CHD4, GATAD2B, USP36, MIB2, KDM3B, CEP350, ZBTB21, SBF1, INCENP, CPSF7, DDX39B, SETD2, ASXL1, BAZ1B, HOXB9,
RERE, NUP98, PCYOX1, CHD2, TNPO2, DDI2, ANKRD52, EEF2, POLA1, DENND4B, DNM2, ZNF703, SCAF8, NIPBL, PCGF3, AKT2, MIA-RAB4B, AP3D1, KIAA1328, POGZ, CICP14, SAMD4B, SUGP2, PKD1P1, C1QBPP2,
FBRSL1, SUPT5H, ANKHD1, HP1BP3, TAF15, NCOR2, ICE1, CHD3, MAML1, ENPP7P7, EIF3A, TRIO, PPRC1, ESPL1, ANKLE2, TTLL3, EIF4G1, TAF5L, ATP9B, FBRS, CAND2, CABIN1, ITSN1, MAZ, TCOF1,
KHDC4, AGO2, HOXB3, RLIM, HERC1, HBS1L, ATN1, USP34, TAF1, ATG2A, GSE1, ZBTB40, RPRD2, PI4KA, UPF1, ZNF746, PHF12, DGCR8, UBA2, SF3A1, SMC4, MICAL3, DGKH, P3H3, NUP214,
UBAP2L, GTPBP1, MLLT6, PURB, UBTF, RPAP2, RREB1, SETD5, U2AF2, PIP5K1A, BIRC6, RP11-958N24.1, PRMT2IP, SNRNP70, ZMIZ2, PPARGC1B, UBR5, RGS7BP, AKAP8L, WAC, TAOK2, ZC3H11A, PPTC7, CHD1, RALGAPB,
WDFY3, REXO1, MTA1, TATDN2, NOP14, HIRA, ZC3H12C, PCNX3, ARL17A, ATXN1L, RFX7, RP5-862P8.2, TOPBP1, MTCL2, DNHD1, DIAPH1, TET3, FNBP4, SMARCD1, PRPF3, LMNB1, SRSF4, BRD1, XAB2, SMCR8
